Usher Syndrome, Type II
Homo sapiens, DisGeNET, curated associations

UMLS: C1568249
Class: Disease or Syndrome

Associated genes (5):
- WHRN (whirlin): score 0.94; CLINGEN, CTD, GENOMICS_ENGLAND; 9 papers
- MYO7A (myosin VIIA): score 0.50; CTD, ORPHANET; 2 papers
- USH2A (usherin): score 0.40; GENOMICS_ENGLAND; 1 papers
- PCDH15 (protocadherin related 15): score 0.30; CTD; 1 papers
- PDZD7 (PDZ domain containing 7): score 0.30; ORPHANET; 1 papers
